# MP_ABNORMAL_ULNA_MORPHOLOGY

Organism: Mus musculus
Source: MSigDB 2026.2.Mm, Mammalian Phenotype Ontology

any structural anomaly of the medial and larger of the two bones of the forearm

Members (88):
Adamts10 Adamts17 Amer1 Ano6 Bmp5 Bpnt2 Cbs Ccn2 Cdk20 Chkb Cilk1 Col1a1 Col1a2 Col2a1 Col9a2 Cpap Cyp27b1 Duoxa2 Esr1 Esr2 Evc Evc2 Evx2 Fbn1 Fbn2
Fgf10 Fgf18 Fgf3 Fgf9 Fgfr3 Flnb Fmn1 Foxc1 Gdf5 Gli2 Gli3 Grem1 Hoxa11 Hoxd11 Hoxd12 Hoxd13 Ifitm5 Ift172 Ift80 Ihh Il6st Inpp4b Lgi4 Lmx1b Lnpk
Lrrk1 Ltbp1 Morc2a Nabp2 Npr2 Pappa2 Pbxip1 Pds5b Phex Phospho1 Pkd1 Pkdcc Postn Prkg2 Prrx1 Pthlh Reck Ror2 Runx2 Ryk Sc5d Sfrp2 Sik3 Slc29a4 Smpd3
Sox9 Sp8 Tbx15 Tbx3 Tent5a Tgfb2 Thra Tnni2 Tram2 Trp63 Wnt5a Wnt7a Xylt1

Exact source: MP:0005108
